Organism: Mus musculus
Source: Alliance of Genome Resources disease annotations
Evidence codes: IEA electronic annotation; TAS traceable author statement

Associated genes (1):
- Serpinh1 (serine (or cysteine) peptidase inhibitor, clade H, member 1): implicated via orthology, IEA based on SERPINH1 (Hsa) | implicated, TAS (Serpinh1<tm2Kzn>) PMID:22492985

Disease: osteogenesis imperfecta type 10
An osteogenesis imperfecta that has material basis in mutation in the SERPINH gene on chromosome 11q13.
Identifier: DOID:0110346
Synonyms: OI10; OI, type X; osteogenesis imperfecta type X
Parent terms: is a autosomal recessive disease; is a osteogenesis imperfecta
